Disease: hypertrichotic osteochondrodysplasia Cantu type
Species: Mus musculus
Database: Alliance of Genome Resources disease annotations
Description: An osteochondrodysplasia that is characterized by congenital hypertrichosis, neonatal macrosomia, and cardiomegaly.
Identifier: DOID:0060569
Synonyms: Cantu syndrome; hypertrichosis-osteochondrodysplasia-cardiomegaly syndrome; hypertrichotic osteochondrodysplasia
Parent terms: is a osteochondrodysplasia; is a hypertrichosis; is a Cardiomegaly
Evidence codes: IEA electronic annotation; TAS traceable author statement

Associated genes (2):
- Abcc9 (ATP-binding cassette, sub-family C member 9): implicated, TAS (Abcc9<em1Nich>) PMID:30089727; TAS (Abcc9<em3Nich>) PMID:33529173 | implicated via orthology, IEA based on ABCC9 (Hsa), abcc9 (Dre)
- Kcnj8 (potassium inwardly-rectifying channel, subfamily J, member 8): implicated via orthology, IEA based on kcnj8 (Dre) | implicated, TAS (Kcnj8<em1Nich>) PMID:30089727
